# T Cell Receptor Signaling Pathway

Organism: Mus musculus
Source: SMPDB, Enrichment Map gene sets
Note: members projected from human orthologs

Genes (42):
- Cd247 (CD247 antigen)
- Cd3d (CD3 antigen, delta polypeptide)
- Cd3e (CD3 antigen, epsilon polypeptide)
- Cd3g (CD3 antigen, gamma polypeptide)
- Elk1 (ETS transcription factor ELK1)
- Fos (Fos proto-oncogene, AP-1 transcription factor subunit)
- Fyn (Fyn proto-oncogene, Src family tyrosine kinase)
- Grb2 (growth factor receptor bound protein 2)
- Hras (Hras proto-oncogene, GTPase)
- Jun (Jun proto-oncogene, AP-1 transcription factor subunit)
- Lat (linker for activation of T cells)
- Lck (lck proto-oncogene, Src family tyrosine kinase)
- Map2k1 (mitogen-activated protein kinase kinase 1)
- Map2k4 (mitogen-activated protein kinase kinase 4)
- Map3k1 (mitogen-activated protein kinase kinase kinase 1)
- Mapk3 (mitogen-activated protein kinase 3)
- Mapk8 (mitogen-activated protein kinase 8)
- Nfatc1 (nuclear factor of activated T cells, cytoplasmic, calcineurin dependent 1)
- Nfatc2 (nuclear factor of activated T cells, cytoplasmic, calcineurin dependent 2)
- Nfatc3 (nuclear factor of activated T cells, cytoplasmic, calcineurin dependent 3)
- Nfatc4 (nuclear factor of activated T cells, cytoplasmic, calcineurin dependent 4)
- Nfkb1 (nuclear factor of kappa light polypeptide gene enhancer in B cells 1, p105)
- Nfkbia (nuclear factor of kappa light polypeptide gene enhancer in B cells inhibitor, alpha)
- Pik3ca (phosphatidylinositol-4,5-bisphosphate 3-kinase catalytic subunit alpha)
- Pik3cg (phosphatidylinositol-4,5-bisphosphate 3-kinase catalytic subunit gamma)
- Pik3r1 (phosphoinositide-3-kinase regulatory subunit 1)
- Plcg1 (phospholipase C, gamma 1)
- Ppp3ca (protein phosphatase 3, catalytic subunit, alpha isoform)
- Ppp3cb (protein phosphatase 3, catalytic subunit, beta isoform)
- Ppp3cc (protein phosphatase 3, catalytic subunit, gamma isoform)
- Prkca (protein kinase C, alpha)
- Prkcb (protein kinase C, beta)
- Ptpn7 (protein tyrosine phosphatase, non-receptor type 7)
- Rac1 (Rac family small GTPase 1)
- Raf1 (Raf1 proto-oncogene, serine/threonine kinase)
- Rasgrp1 (RAS guanyl releasing protein 1)
- Rela (Rela proto-oncogene, NFKB subunit)
- Shc1 (src homology 2 domain-containing transforming protein C1)
- Sos1 (SOS Ras/Rac guanine nucleotide exchange factor 1)
- Ubc (ubiquitin C)
- Vav1 (vav guanine nucleotide exchange factor 1)
- Zap70 (zeta-chain (TCR) associated protein kinase)

Identifier: SMP0066977
